Disease: hearing impairment
Species: Homo sapiens
Database: DisGeNET, curated associations
UMLS: C1384666
Class: Disease or Syndrome

Associated genes (98):
- SLC26A4 (solute carrier family 26 member 4): score 0.70; CTD, GENOMICS_ENGLAND; 3 papers
- PCDH15 (protocadherin related 15): score 0.63; CTD, GENOMICS_ENGLAND; 2 papers
- USH1G (USH1 protein network component sans): score 0.62; CTD, GENOMICS_ENGLAND; 2 papers
- MSRB3 (methionine sulfoxide reductase B3): score 0.60; CTD, GENOMICS_ENGLAND; 2 papers
- GSDME (gasdermin E): score 0.57; CTD, GENOMICS_ENGLAND; 2 papers
- DNMT1 (DNA methyltransferase 1): score 0.51; CTD, GENOMICS_ENGLAND; 2 papers
- TJP2 (tight junction protein 2): score 0.51; CTD, GENOMICS_ENGLAND; 2 papers
- GJB2 (gap junction protein beta 2): score 0.50; GENOMICS_ENGLAND; 1 papers
- GJB3 (gap junction protein beta 3): score 0.50; GENOMICS_ENGLAND; 1 papers
- MYO7A (myosin VIIA): score 0.50; GENOMICS_ENGLAND; 1 papers
- TECTA (tectorin alpha): score 0.50; GENOMICS_ENGLAND; 1 papers
- WFS1 (wolframin ER transmembrane glycoprotein): score 0.50; GENOMICS_ENGLAND; 1 papers
- GJB6 (gap junction protein beta 6): score 0.50; GENOMICS_ENGLAND; 1 papers
- USH2A (usherin): score 0.48; GENOMICS_ENGLAND; 1 papers
- OTOF (otoferlin): score 0.48; GENOMICS_ENGLAND; 1 papers
- EYA4 (EYA transcriptional coactivator and phosphatase 4): score 0.47; GENOMICS_ENGLAND; 1 papers
- CDH23 (cadherin related 23): score 0.47; GENOMICS_ENGLAND; 1 papers
- TMPRSS3 (transmembrane serine protease 3): score 0.46; GENOMICS_ENGLAND; 1 papers
- PRPS1 (phosphoribosyl pyrophosphate synthetase 1): score 0.45; GENOMICS_ENGLAND; 1 papers
- TMC1 (transmembrane channel like 1): score 0.45; GENOMICS_ENGLAND; 1 papers
- ACTG1 (actin gamma 1): score 0.43; GENOMICS_ENGLAND; 1 papers
- USH1C (USH1 protein network component harmonin): score 0.43; GENOMICS_ENGLAND; 1 papers
- TRIOBP (TRIO and F-actin binding protein): score 0.43; GENOMICS_ENGLAND; 1 papers
- WHRN (whirlin): score 0.43; GENOMICS_ENGLAND; 1 papers
- MYO15A (myosin XVA): score 0.43; GENOMICS_ENGLAND; 1 papers
- LRTOMT (leucine rich transmembrane and O-methyltransferase domain containing): score 0.43; GENOMICS_ENGLAND; 1 papers
- POU3F4 (POU class 3 homeobox 4): score 0.42; GENOMICS_ENGLAND; 1 papers
- SIX1 (SIX homeobox 1): score 0.42; GENOMICS_ENGLAND; 1 papers
- MARVELD2 (MARVEL domain containing 2): score 0.42; GENOMICS_ENGLAND; 1 papers
- ILDR1 (immunoglobulin like domain containing receptor 1): score 0.42; GENOMICS_ENGLAND; 1 papers
- PJVK (pejvakin): score 0.42; GENOMICS_ENGLAND; 1 papers
- COL4A5 (collagen type IV alpha 5 chain): score 0.41; GENOMICS_ENGLAND; 1 papers
- FGFR3 (fibroblast growth factor receptor 3): score 0.41; GENOMICS_ENGLAND; 0 papers
- FOXC1 (forkhead box C1): score 0.41; GENOMICS_ENGLAND; 1 papers
- MYO3A (myosin IIIA): score 0.41; GENOMICS_ENGLAND; 1 papers
- CHD7 (chromodomain helicase DNA binding protein 7): score 0.41; GENOMICS_ENGLAND; 1 papers
- SALL4 (spalt like transcription factor 4): score 0.41; GENOMICS_ENGLAND; 0 papers
- ADGRV1 (adhesion G protein-coupled receptor V1): score 0.41; GENOMICS_ENGLAND; 1 papers
- TMIE (transmembrane inner ear): score 0.41; GENOMICS_ENGLAND; 0 papers
- GRXCR1 (glutaredoxin and cysteine rich domain containing 1): score 0.41; GENOMICS_ENGLAND; 1 papers
- ARSB (arylsulfatase B): score 0.40; GENOMICS_ENGLAND; 0 papers
- BTD (biotinidase): score 0.40; GENOMICS_ENGLAND; 0 papers
- COCH (cochlin): score 0.40; GENOMICS_ENGLAND; 1 papers
- DSPP (dentin sialophosphoprotein): score 0.40; GENOMICS_ENGLAND; 1 papers
- EYA1 (EYA transcriptional coactivator and phosphatase 1): score 0.40; GENOMICS_ENGLAND; 1 papers
- FANCA (FA complementation group A): score 0.40; GENOMICS_ENGLAND; 2 papers
- FANCC (FA complementation group C): score 0.40; GENOMICS_ENGLAND; 2 papers
- FANCG (FA complementation group G): score 0.40; GENOMICS_ENGLAND; 2 papers
- FGF3 (fibroblast growth factor 3): score 0.40; GENOMICS_ENGLAND; 1 papers
- PITX2 (paired like homeodomain 2): score 0.40; GENOMICS_ENGLAND; 0 papers
- SLC33A1 (solute carrier family 33 member 1): score 0.40; CTD; 1 papers
- CLDN14 (claudin 14): score 0.40; GENOMICS_ENGLAND; 1 papers
- SLC29A3 (solute carrier family 29 member 3): score 0.40; CTD; 1 papers
- PNPT1 (polyribonucleotide nucleotidyltransferase 1): score 0.40; GENOMICS_ENGLAND; 2 papers
- GIPC3 (GIPC PDZ domain containing family member 3): score 0.40; GENOMICS_ENGLAND; 1 papers
- TPRN (taperin): score 0.40; GENOMICS_ENGLAND; 1 papers
- APOE (apolipoprotein E): score 0.33; CTD; 1 papers
- CLRN1 (clarin 1): score 0.33; GENOMICS_ENGLAND; 1 papers
- SMPX (small muscle protein X-linked): score 0.33; GENOMICS_ENGLAND; 1 papers
- GRHL2 (grainyhead like transcription factor 2): score 0.33; GENOMICS_ENGLAND; 1 papers
- COL11A2 (collagen type XI alpha 2 chain): score 0.32; GENOMICS_ENGLAND; 1 papers
- ESRRB (estrogen related receptor beta): score 0.32; GENOMICS_ENGLAND; 1 papers
- CIB2 (calcium and integrin binding family member 2): score 0.32; GENOMICS_ENGLAND; 1 papers
- LOXHD1 (lipoxygenase homology PLAT domains 1): score 0.32; GENOMICS_ENGLAND; 1 papers
- SLC26A5 (solute carrier family 26 member 5): score 0.32; GENOMICS_ENGLAND; 1 papers
- CRYM (crystallin mu): score 0.31; GENOMICS_ENGLAND; 1 papers
- TIMM8A (translocase of inner mitochondrial membrane 8A): score 0.31; GENOMICS_ENGLAND; 1 papers
- DIAPH1 (diaphanous related formin 1): score 0.31; GENOMICS_ENGLAND; 1 papers
- LMX1A (LIM homeobox transcription factor 1 alpha): score 0.31; CTD; 1 papers
- RDX (radixin): score 0.31; GENOMICS_ENGLAND; 1 papers
- OTOA (otoancorin): score 0.31; GENOMICS_ENGLAND; 1 papers
- SH3PXD2B (SH3 and PX domains 2B): score 0.31; CTD; 1 papers
- ATP6V1B1 (ATPase H+ transporting V1 subunit B1): score 0.30; GENOMICS_ENGLAND; 1 papers
- BCL2L1 (BCL2 like 1): score 0.30; CTD; 1 papers
- CDK8 (cyclin dependent kinase 8): score 0.30; GENOMICS_ENGLAND; 1 papers
- ERCC6 (ERCC excision repair 6, chromatin remodeling factor): score 0.30; CTD; 1 papers
- FOXI1 (forkhead box I1): score 0.30; GENOMICS_ENGLAND; 1 papers
- HSD17B4 (hydroxysteroid 17-beta dehydrogenase 4): score 0.30; GENOMICS_ENGLAND; 1 papers
- MN1 (MN1 proto-oncogene, transcriptional regulator): score 0.30; GENOMICS_ENGLAND; 1 papers
- MYO1A (myosin IA): score 0.30; GENOMICS_ENGLAND; 0 papers
- NTF3 (neurotrophin 3): score 0.30; CTD; 1 papers
- SERPINB6 (serpin family B member 6): score 0.30; GENOMICS_ENGLAND; 1 papers
- RPGR (retinitis pigmentosa GTPase regulator): score 0.30; CTD; 1 papers
- RPS6KA3 (ribosomal protein S6 kinase A3): score 0.30; GENOMICS_ENGLAND; 0 papers
- SOD1 (superoxide dismutase 1): score 0.30; CTD; 1 papers
- STAT1 (signal transducer and activator of transcription 1): score 0.30; CTD; 1 papers
- TLR4 (toll like receptor 4): score 0.30; CTD; 1 papers
- BSND (barttin CLCNK type accessory subunit beta): score 0.30; GENOMICS_ENGLAND; 1 papers
- CACNA2D2 (calcium voltage-gated channel auxiliary subunit alpha2delta 2): score 0.30; CTD; 1 papers
- STAG2 (STAG2 cohesin complex component): score 0.30; GENOMICS_ENGLAND; 1 papers
- ABHD12 (abhydrolase domain containing 12, lysophospholipase): score 0.30; GENOMICS_ENGLAND; 1 papers
- ABHD5 (abhydrolase domain containing 5, lysophosphatidic acid acyltransferase): score 0.30; GENOMICS_ENGLAND; 0 papers
- TRAPPC4 (trafficking protein particle complex subunit 4): score 0.30; GENOMICS_ENGLAND; 1 papers
- DIABLO (diablo IAP-binding mitochondrial protein): score 0.30; GENOMICS_ENGLAND; 1 papers
- CCDC50 (coiled-coil domain containing 50): score 0.30; GENOMICS_ENGLAND; 1 papers
- SLC17A8 (solute carrier family 17 member 8): score 0.30; GENOMICS_ENGLAND; 1 papers
- MIR96 (microRNA 96): score 0.30; CTD; 2 papers
- CISD2 (CDGSH iron sulfur domain 2): score 0.30; GENOMICS_ENGLAND; 0 papers
